# catalytic activity, acting on a tRNA

Organism: Dictyostelium discoideum
Source: Gene Ontology annotations
Aspect: molecular function
Evidence codes: IEA electronic annotation

Catalytic activity that acts to modify a tRNA.

Genes annotated directly (1):
- proS (proline-tRNA ligase): enables, IEA

Further genes annotated to more specific terms (130):
- dus1l (tRNA-dihydrouridine synthase 1-like protein)
- DDB_G0277631 (hypothetical protein)
- alaS (alanine-tRNA ligase)
- tyrS (tyrosine-tRNA ligase)
- pop5 (RNase MRP protein subunit)
- valS2 (valine-tRNA ligase)
- mpheS (phenylalanine-tRNA ligase)
- DDB_G0278491 (hypothetical protein)
- DDB_G0280507 (hypothetical protein)
- DDB_G0272142 (hypothetical protein)
- thrS2 (threonine-tRNA ligase)
- mmetS (methionine-tRNA ligase)
- pop4 (RNase MRP protein subunit)
- DDB_G0277337 (beta-lactamase family protein)
- DDB_G0279227 (hypothetical protein)
- DDB_G0268718 (hypothetical protein)
- pus1 (tRNA pseudouridylate synthase)
- DDB_G0267794 (hypothetical protein)
- DDB_G0282855 (hypothetical protein)
- gatA (glutamyl-tRNA amidotransferase A subunit)
- mlysS (leucyl-tRNA synthetase)
- trmt5 (tRNA -methyltransferase)
- lysS (lysine-tRNA ligase)
- cysS (cysteine-tRNA ligase)
- valS1 (valine-tRNA ligase)
- DDB_G0287079 (hypothetical protein)
- DDB_G0273027 (hypothetical protein)
- ate1 (hypothetical protein)
- iptC-1 (hypothetical protein)
- mhisS (histidine-tRNA ligase)
- mileS (isoleucine-tRNA ligase)
- mserS (serine-tRNA ligase)
- mtrpS (tryptophan-tRNA ligase)
- DDB_G0271914 (CMP/dCMP deaminase, zinc-binding domain-containing protein)
- aspS1 (aspartate-tRNA ligase)
- DDB_G0288019 (CMP/dCMP deaminase, zinc-binding domain-containing protein)
- mproS (proline-tRNA ligase)
- drpp20 (RNase MRP protein subunit)
- DDB_G0289191 (hypothetical protein)
- gluS (glutamate-tRNA ligase)
- DDB_G0267512 (hypothetical protein)
- DDB_G0269348 (hypothetical protein)
- DDB_G0295715 (NOL1/NOP2/Sun family protein)
- DDB_G0293504 (hypothetical protein)
- argS2 (arginine-tRNA ligase)
- nat10 (hypothetical protein)
- gatC (glutamyl-tRNA amidotransferase C subunit)
- DDB_G0293548 (hypothetical protein)
- ileS (isoleucine-tRNA ligase)
- malaS (alanine-tRNA ligase)
- DDB_G0293042 (hypothetical protein)
- DDB_G0279743 (hypothetical protein)
- DDB_G0293222 (hypothetical protein)
- DDB_G0282171 (hypothetical protein)
- DDB_G0283061 (hypothetical protein)
- pheSA (phenylalanine-tRNA ligase, alpha subunit)
- iptB (hypothetical protein)
- DDB_G0271378 (hypothetical protein)
- glnS (glutamine-tRNA ligase)
- serS (serine-tRNA ligase)
- glyS (glycine-tRNA ligase)
- mtyrS (tyrosine-tRNA ligase)
- mettl1 (tRNA -methyltransferase)
- drpp30 (RNase MRP protein subunit)
- dtd (D-tyrosyl-tRNA deacylase)
- DDB_G0268496 (hypothetical protein)
- DG2033 (tRNA/rRNA methyltransferase SpoU family protein)
- asnS2 (asparagine-tRNA ligase)
- dus4l (tRNA-dihydrouridine synthase 4-like protein)
- DDB_G0291299 (hypothetical protein)
- DDB_G0278943 (adenosine deaminase acting on tRNA 1)
- trmt11 (tRNA guanosine-2'-O-methyltransferase 11)
- qtrt1 (queuine tRNA-ribosyltransferase)
- DDB_G0292448 (hypothetical protein)
- trmu (tRNA -methyltransferase)
- DDB_G0286929 (hypothetical protein)
- pus3 (tRNA pseudouridylate synthase)
- drpp40 (RNase MRP protein subunit)
- trmt61 (tRNA (adenine-N(1)-)-methyltransferase catalytic subunit)
- mleuS (leucine-tRNA ligase)
- DDB_G0293682 (hypothetical protein)
- DDB_G0274745 (hypothetical protein)
- metS (methionine-tRNA ligase)
- DDB_G0273777 (hypothetical protein)
- DDB_G0268796 (hypothetical protein)
- maspS (aspartate-tRNA ligase)
- iptC-2 (hypothetical protein)
- DDB_G0277347 (hypothetical protein)
- ctu1 (ATP-binding domain-containing protein 3)
- DDB_G0286701 (hypothetical protein)
- DDB_G0288099 (adenosine deaminase, tRNA-specific)
- gatB (glutamyl-tRNA amidotransferase B subunit)
- DDB_G0284575 (hypothetical protein)
- DDB_G0276633 (hypothetical protein)
- leuS (leucine-tRNA ligase)
- dnmA (DNA -methyltransferase)
- DDB_G0273343 (hypothetical protein)
- sepsecs (O-phosphoseryl-tRNA selenium transferase)
- DDB_G0288027 (hypothetical protein)
- thrS1 (threonine-tRNA ligase)
- ctu2 (cytosolic thiouridylase subunit 2)
- DDB_G0285577 (hypothetical protein)
- DDB_G0276531 (hypothetical protein)
- dus3l (CCCH-type zinc finger-containing protein)
- mcysS (cysteine-tRNA ligase)
- DDB_G0289183 (hypothetical protein)
- argS1 (arginine-tRNA ligase)
- dus2l (tRNA-dihydrouridine synthase 2-like protein)
- DDB_G0272442 (hypothetical protein)
- DDB_G0281619 (tRNA pseudouridine synthase)
- DDB_G0286567 (hypothetical protein)
- hisS (histidine-tRNA ligase)
- DDB_G0272030 (hypothetical protein)
- DDB_G0275613 (hypothetical protein)
- thg1 (tRNA-histidine guanylyltransferase 1)
- pop1 (RNase MRP protein subunit)
- DDB_G0285499 (hypothetical protein)
- DDB_G0274073 (hypothetical protein)
- mgluS (glutamate-tRNA ligase)
- elp3 (GCN5-related N-acetyltransferase)
- DDB_G0290623 (hypothetical protein)
- DDB_G0275625 (hypothetical protein)
- asnS1 (asparagine-tRNA ligase)
- DDB_G0286161 (hypothetical protein)
- pheSB (phenylalanine-tRNA ligase, beta subunit)
- DDB_G0293380 (hypothetical protein)
- trpS (tryptophan-tRNA ligase)
- DDB_G0277081 (hypothetical protein)
- aspS2 (aspartate-tRNA ligase)
- fsjA (rRNA -methyltransferase)

Identifier: GO:0140101
Parent terms: is a catalytic activity, acting on RNA
Child terms with annotated genes: tRNA 2'-phosphotransferase activity (1); aminoacyl-tRNA deacylase activity (10); peptidyl-tRNA hydrolase activity (4); arginyl-tRNA--protein transferase activity (1); methionyl-tRNA formyltransferase activity (1); tRNA-specific ribonuclease activity (14); CCA tRNA nucleotidyltransferase activity (2); aminoacyl-tRNA ligase activity (40); tRNA methyltransferase activity (19); tRNA guanylyltransferase activity (4); tRNA-specific adenosine deaminase activity (8); tRNA-guanosine(34) queuine transglycosylase activity (3); tRNA-uridine aminocarboxypropyltransferase activity (2); tRNA dihydrouridine synthase activity (5); tRNA(Ile)-lysidine synthase activity (1); tRNA-2-methylthio-N(6)-dimethylallyladenosine(37) synthase activity (1); tRNA adenosine(64)-2'-O-ribosylphosphate transferase activity (1); glutaminyl-tRNA synthase (glutamine-hydrolyzing) activity (3); tRNA cytidine N4-acetyltransferase activity (1); tRNA dimethylallyltransferase activity (3); CC tRNA cytidylyltransferase activity (2); ATP:3'-cytidine-cytidine-tRNA adenylyltransferase activity (2); tRNA threonylcarbamoyladenosine dehydratase activity (1); tRNA N(6)-L-threonylcarbamoyladenine synthase activity (2); O-phosphoseryl-tRNA(Sec) selenium transferase activity (1); tRNA-uridine 2-sulfurtransferase activity (3); tRNA pseudouridine synthase activity (6); tRNA uridine(34) acetyltransferase activity (1); tRNA 5-taurinomethyluridine synthase activity (1)
